GO term: neural tube patterning
Species: Canis lupus familiaris
Database: Gene Ontology annotations
Description: The regionalization process that regulates the coordinated growth that establishes the non-random spatial arrangement of the neural tube.
Identifier: GO:0021532
Parent terms: is a regionalization; part of neural tube development
Child terms with annotated genes: rostrocaudal neural tube patterning (1)
Aspect: biological process
Evidence codes: IEA electronic annotation

Genes annotated directly (3):
- ARL13B (ADP ribosylation factor like GTPase 13B): involved in, IEA
- DSP (desmoplakin): involved in, IEA
- TMEM107 (transmembrane protein 107): involved in, IEA

Further genes annotated to more specific terms (1):
- ATP6AP2 (ATPase H+ transporting accessory protein 2)
